# ASCL2 (achaete-scute family bHLH transcription factor 2) (part 2 of 4)

Organism: Homo sapiens
Source: GTRD 20.06
Method: at least one ChIP-seq meta-cluster of the factor in the promoter, -1000 to +100 bp from the transcription start site

Bound genes, continued:
ENSG00000174840, ENSG00000176124, ENSG00000176222, ENSG00000176700, ENSG00000176912, ENSG00000176933, ENSG00000177337, ENSG00000178636, ENSG00000179082, ENSG00000179362, ENSG00000179420, ENSG00000180071, ENSG00000180385, ENSG00000181135, ENSG00000181222, ENSG00000184012, ENSG00000184220, ENSG00000185168, ENSG00000186184, ENSG00000186301, ENSG00000186448, ENSG00000186676, ENSG00000186854, ENSG00000187534, ENSG00000188002,
ENSG00000188185, ENSG00000188223, ENSG00000196096, ENSG00000196295, ENSG00000196605, ENSG00000196741, ENSG00000196826, ENSG00000196951, ENSG00000197536, ENSG00000203321, ENSG00000203441, ENSG00000203546, ENSG00000203709, ENSG00000203761, ENSG00000203804, ENSG00000204060, ENSG00000204429, ENSG00000204528, ENSG00000204685, ENSG00000204860, ENSG00000205622, ENSG00000205682, ENSG00000205794, ENSG00000206145, ENSG00000206828,
ENSG00000212127, ENSG00000213160, ENSG00000213297, ENSG00000213310, ENSG00000213594, ENSG00000213904, ENSG00000214106, ENSG00000214283, ENSG00000214347, ENSG00000214369, ENSG00000214439, ENSG00000214559, ENSG00000214900, ENSG00000215006, ENSG00000215110, ENSG00000215154, ENSG00000215464, ENSG00000215878, ENSG00000216331, ENSG00000216519, ENSG00000218586, ENSG00000218672, ENSG00000219159, ENSG00000219682, ENSG00000220804,
ENSG00000223039, ENSG00000223396, ENSG00000223473, ENSG00000223635, ENSG00000223653, ENSG00000223725, ENSG00000223734, ENSG00000223741, ENSG00000223745, ENSG00000223797, ENSG00000223910, ENSG00000224032, ENSG00000224043, ENSG00000224086, ENSG00000224093, ENSG00000224157, ENSG00000224311, ENSG00000224358, ENSG00000224407, ENSG00000224418, ENSG00000224467, ENSG00000224505, ENSG00000224579, ENSG00000224614, ENSG00000224647,
ENSG00000224897, ENSG00000224988, ENSG00000225067, ENSG00000225173, ENSG00000225329, ENSG00000225442, ENSG00000225506, ENSG00000225511, ENSG00000225513, ENSG00000225642, ENSG00000225806, ENSG00000225870, ENSG00000225880, ENSG00000225975, ENSG00000225978, ENSG00000226200, ENSG00000226352, ENSG00000226355, ENSG00000226419, ENSG00000226644, ENSG00000226756, ENSG00000226803, ENSG00000226856, ENSG00000226912, ENSG00000226944,
ENSG00000227028, ENSG00000227038, ENSG00000227313, ENSG00000227383, ENSG00000227398, ENSG00000227482, ENSG00000227492, ENSG00000227540, ENSG00000227589, ENSG00000227671, ENSG00000227702, ENSG00000227775, ENSG00000227835, ENSG00000227946, ENSG00000227953, ENSG00000228015, ENSG00000228040, ENSG00000228043, ENSG00000228098, ENSG00000228144, ENSG00000228175, ENSG00000228265, ENSG00000228274, ENSG00000228293, ENSG00000228323,
ENSG00000228327, ENSG00000228393, ENSG00000228432, ENSG00000228481, ENSG00000228512, ENSG00000228624, ENSG00000228737, ENSG00000228782, ENSG00000228791, ENSG00000228801, ENSG00000228839, ENSG00000228903, ENSG00000229291, ENSG00000229325, ENSG00000229388, ENSG00000229447, ENSG00000229473, ENSG00000229539, ENSG00000229559, ENSG00000229666, ENSG00000229715, ENSG00000229766, ENSG00000229999, ENSG00000230021, ENSG00000230091,
ENSG00000230124, ENSG00000230165, ENSG00000230185, ENSG00000230192, ENSG00000230212, ENSG00000230295, ENSG00000230310, ENSG00000230337, ENSG00000230434, ENSG00000230658, ENSG00000230690, ENSG00000230832, ENSG00000231079, ENSG00000231160, ENSG00000231170, ENSG00000231294, ENSG00000231304, ENSG00000231441, ENSG00000231770, ENSG00000231802, ENSG00000232059, ENSG00000232098, ENSG00000232104, ENSG00000232445, ENSG00000232675,
ENSG00000232743, ENSG00000232807, ENSG00000232874, ENSG00000232903, ENSG00000232912, ENSG00000233058, ENSG00000233108, ENSG00000233246, ENSG00000233255, ENSG00000233270, ENSG00000233396, ENSG00000233491, ENSG00000233509, ENSG00000233516, ENSG00000233730, ENSG00000233797, ENSG00000233825, ENSG00000233868, ENSG00000233937, ENSG00000234076, ENSG00000234142, ENSG00000234177, ENSG00000234494, ENSG00000234509, ENSG00000234678,
ENSG00000234690, ENSG00000234773, ENSG00000235021, ENSG00000235050, ENSG00000235084, ENSG00000235214, ENSG00000235354, ENSG00000235410, ENSG00000235438, ENSG00000235629, ENSG00000235685, ENSG00000235790, ENSG00000235910, ENSG00000235945, ENSG00000236021, ENSG00000236053, ENSG00000236269, ENSG00000236307, ENSG00000236333, ENSG00000236445, ENSG00000236514, ENSG00000236519, ENSG00000236617, ENSG00000236643, ENSG00000236677,
ENSG00000236869, ENSG00000237021, ENSG00000237054, ENSG00000237073, ENSG00000237138, ENSG00000237163, ENSG00000237170, ENSG00000237298, ENSG00000237301, ENSG00000237637, ENSG00000237854, ENSG00000237879, ENSG00000237945, ENSG00000238287, ENSG00000238290, ENSG00000238344, ENSG00000239556, ENSG00000239969, ENSG00000240050, ENSG00000240216, ENSG00000240790, ENSG00000240875, ENSG00000241143, ENSG00000241362, ENSG00000242041,
ENSG00000242073, ENSG00000242242, ENSG00000242337, ENSG00000242552, ENSG00000242737, ENSG00000242759, ENSG00000243024, ENSG00000243300, ENSG00000243402, ENSG00000243498, ENSG00000243766, ENSG00000244009, ENSG00000244036, ENSG00000244153, ENSG00000244301, ENSG00000244513, ENSG00000244541, ENSG00000244573, ENSG00000244619, ENSG00000244879, ENSG00000245322, ENSG00000245330, ENSG00000245468, ENSG00000245552, ENSG00000245750,
ENSG00000245904, ENSG00000245910, ENSG00000245958, ENSG00000246250, ENSG00000246263, ENSG00000246560, ENSG00000246898, ENSG00000247199, ENSG00000248092, ENSG00000248121, ENSG00000248275, ENSG00000248337, ENSG00000248350, ENSG00000248503, ENSG00000248517, ENSG00000248693, ENSG00000248925, ENSG00000249238, ENSG00000249262, ENSG00000249467, ENSG00000249494, ENSG00000249572, ENSG00000249679, ENSG00000249740, ENSG00000249773,
ENSG00000249898, ENSG00000249947, ENSG00000249956, ENSG00000250061, ENSG00000250159, ENSG00000250222, ENSG00000250244, ENSG00000250264, ENSG00000250299, ENSG00000250357, ENSG00000250522, ENSG00000250629, ENSG00000250666, ENSG00000250929, ENSG00000250938, ENSG00000250986, ENSG00000251015, ENSG00000251131, ENSG00000251196, ENSG00000251298, ENSG00000251396, ENSG00000251445, ENSG00000251508, ENSG00000251535, ENSG00000251537,
ENSG00000251569, ENSG00000251635, ENSG00000252139, ENSG00000252211, ENSG00000252787, ENSG00000252850, ENSG00000253320, ENSG00000253395, ENSG00000253438, ENSG00000253477, ENSG00000253582, ENSG00000253603, ENSG00000253633, ENSG00000253720, ENSG00000254010, ENSG00000254275, ENSG00000254286, ENSG00000254348, ENSG00000254483, ENSG00000254635, ENSG00000254678, ENSG00000254692, ENSG00000254699, ENSG00000254732, ENSG00000254762,
ENSG00000254860, ENSG00000254887, ENSG00000254929, ENSG00000255073, ENSG00000255104, ENSG00000255121, ENSG00000255145, ENSG00000255198, ENSG00000255234, ENSG00000255236, ENSG00000255254, ENSG00000255280, ENSG00000255330, ENSG00000255369, ENSG00000255507, ENSG00000255508, ENSG00000255513, ENSG00000255517, ENSG00000255663, ENSG00000255669, ENSG00000255727, ENSG00000255835, ENSG00000255966, ENSG00000256028, ENSG00000256030,
ENSG00000256044, ENSG00000256098, ENSG00000256100, ENSG00000256155, ENSG00000256206, ENSG00000256237, ENSG00000256343, ENSG00000256407, ENSG00000256500, ENSG00000256514, ENSG00000256566, ENSG00000256591, ENSG00000256632, ENSG00000256646, ENSG00000256725, ENSG00000256825, ENSG00000256861, ENSG00000256950, ENSG00000256966, ENSG00000257052, ENSG00000257155, ENSG00000257169, ENSG00000257303, ENSG00000257355, ENSG00000257379,
ENSG00000257433, ENSG00000257599, ENSG00000257800, ENSG00000257839, ENSG00000257878, ENSG00000258017, ENSG00000258120, ENSG00000258186, ENSG00000258256, ENSG00000258311, ENSG00000258325, ENSG00000258457, ENSG00000258465, ENSG00000258539, ENSG00000258590, ENSG00000258653, ENSG00000258674, ENSG00000258677, ENSG00000258689, ENSG00000258690, ENSG00000258691, ENSG00000258704, ENSG00000258728, ENSG00000258741, ENSG00000258790,
ENSG00000258829, ENSG00000258881, ENSG00000258924, ENSG00000258957, ENSG00000258999, ENSG00000259053, ENSG00000259060, ENSG00000259088, ENSG00000259115, ENSG00000259132, ENSG00000259164, ENSG00000259251, ENSG00000259288, ENSG00000259347, ENSG00000259349, ENSG00000259354, ENSG00000259424, ENSG00000259441, ENSG00000259459, ENSG00000259467, ENSG00000259498, ENSG00000259522, ENSG00000259562, ENSG00000259572, ENSG00000259595,
ENSG00000259641, ENSG00000259687, ENSG00000259699, ENSG00000259826, ENSG00000259827, ENSG00000259867, ENSG00000259910, ENSG00000259943, ENSG00000260000, ENSG00000260007, ENSG00000260018, ENSG00000260101, ENSG00000260165, ENSG00000260170, ENSG00000260173, ENSG00000260209, ENSG00000260213, ENSG00000260219, ENSG00000260233, ENSG00000260274, ENSG00000260282, ENSG00000260285, ENSG00000260342, ENSG00000260395, ENSG00000260404,
ENSG00000260493, ENSG00000260519, ENSG00000260526, ENSG00000260537, ENSG00000260572, ENSG00000260608, ENSG00000260669, ENSG00000260729, ENSG00000260735, ENSG00000260742, ENSG00000260778, ENSG00000260806, ENSG00000260828, ENSG00000260899, ENSG00000260927, ENSG00000260992, ENSG00000261002, ENSG00000261071, ENSG00000261130, ENSG00000261220, ENSG00000261242, ENSG00000261265, ENSG00000261423, ENSG00000261427, ENSG00000261431,
ENSG00000261437, ENSG00000261553, ENSG00000261575, ENSG00000261606, ENSG00000261717, ENSG00000261886, ENSG00000262294, ENSG00000262302, ENSG00000262304, ENSG00000262481, ENSG00000262633, ENSG00000262660, ENSG00000262728, ENSG00000262879, ENSG00000263020, ENSG00000263293, ENSG00000263307, ENSG00000263809, ENSG00000263884, ENSG00000263917, ENSG00000263963, ENSG00000264070, ENSG00000264148, ENSG00000264187, ENSG00000264300,
ENSG00000264458, ENSG00000264488, ENSG00000264538, ENSG00000264545, ENSG00000264714, ENSG00000264914, ENSG00000265008, ENSG00000265125, ENSG00000265257, ENSG00000265342, ENSG00000265451, ENSG00000265794, ENSG00000266149, ENSG00000266865, ENSG00000266904, ENSG00000266969, ENSG00000267002, ENSG00000267022, ENSG00000267140, ENSG00000267144, ENSG00000267150, ENSG00000267173, ENSG00000267179, ENSG00000267188, ENSG00000267191,
ENSG00000267228, ENSG00000267315, ENSG00000267321, ENSG00000267322, ENSG00000267340, ENSG00000267360, ENSG00000267396, ENSG00000267416, ENSG00000267422, ENSG00000267426, ENSG00000267475, ENSG00000267552, ENSG00000267561, ENSG00000267581, ENSG00000267594, ENSG00000267598, ENSG00000267618, ENSG00000267653, ENSG00000267740, ENSG00000267750, ENSG00000267827, ENSG00000267986, ENSG00000268061, ENSG00000268107, ENSG00000268133,
ENSG00000268163, ENSG00000268266, ENSG00000268364, ENSG00000268744, ENSG00000268750, ENSG00000268790, ENSG00000268858, ENSG00000268870, ENSG00000269026, ENSG00000269038, ENSG00000269054, ENSG00000269107, ENSG00000269118, ENSG00000269307, ENSG00000269388, ENSG00000269476, ENSG00000269516, ENSG00000269533, ENSG00000269590, ENSG00000269749, ENSG00000269755, ENSG00000269811, ENSG00000269921, ENSG00000269961, ENSG00000270024,
ENSG00000270177, ENSG00000270269, ENSG00000270316, ENSG00000270330, ENSG00000270332, ENSG00000270344, ENSG00000270562, ENSG00000270673, ENSG00000270761, ENSG00000270775, ENSG00000270876, ENSG00000270982, ENSG00000270997, ENSG00000271002, ENSG00000271040, ENSG00000271099, ENSG00000271119, ENSG00000271200, ENSG00000271335, ENSG00000271380, ENSG00000271536, ENSG00000271538, ENSG00000271741, ENSG00000271784, ENSG00000271853,
ENSG00000271855, ENSG00000271918, ENSG00000271938, ENSG00000271970, ENSG00000271991, ENSG00000272104, ENSG00000272146, ENSG00000272172, ENSG00000272192, ENSG00000272195, ENSG00000272205, ENSG00000272459, ENSG00000272508, ENSG00000272523, ENSG00000272525, ENSG00000272556, ENSG00000272617, ENSG00000272645, ENSG00000272662, ENSG00000272663, ENSG00000272677, ENSG00000272721, ENSG00000272734, ENSG00000272752, ENSG00000272762,
ENSG00000272772, ENSG00000272822, ENSG00000272865, ENSG00000272869, ENSG00000272888, ENSG00000272894, ENSG00000272896, ENSG00000272921, ENSG00000272931, ENSG00000272933, ENSG00000272980, ENSG00000272994, ENSG00000273025, ENSG00000273046, ENSG00000273062, ENSG00000273084, ENSG00000273154, ENSG00000273179, ENSG00000273184, ENSG00000273189, ENSG00000273297, ENSG00000273341, ENSG00000273345, ENSG00000273432, ENSG00000273472,
ENSG00000273571, ENSG00000273596, ENSG00000273623, ENSG00000273674, ENSG00000273734, ENSG00000273750, ENSG00000273961, ENSG00000274259, ENSG00000274322, ENSG00000274430, ENSG00000274468, ENSG00000274605, ENSG00000274760, ENSG00000274915, ENSG00000275198, ENSG00000275201, ENSG00000275294, ENSG00000275406, ENSG00000275559, ENSG00000275613, ENSG00000275634, ENSG00000275645, ENSG00000275646, ENSG00000275674, ENSG00000276089,
ENSG00000276185, ENSG00000276206, ENSG00000276302, ENSG00000276496, ENSG00000276609, ENSG00000276667, ENSG00000276685, ENSG00000276784, ENSG00000276991, ENSG00000277013, ENSG00000277099, ENSG00000277108, ENSG00000277511, ENSG00000277524, ENSG00000277553, ENSG00000277583, ENSG00000277599, ENSG00000277602, ENSG00000277782, ENSG00000277830, ENSG00000277922, ENSG00000278013, ENSG00000278050, ENSG00000278144, ENSG00000278334,
ENSG00000278952, ENSG00000278965, ENSG00000278966, ENSG00000278999, ENSG00000279040, ENSG00000279048, ENSG00000279086, ENSG00000279114, ENSG00000279123, ENSG00000279140, ENSG00000279212, ENSG00000279218, ENSG00000279221, ENSG00000279259, ENSG00000279306, ENSG00000279378, ENSG00000279407, ENSG00000279446, ENSG00000279460, ENSG00000279472, ENSG00000279581, ENSG00000279613, ENSG00000279630, ENSG00000279689, ENSG00000279691,
ENSG00000279704, ENSG00000279711, ENSG00000279742, ENSG00000279757, ENSG00000279781, ENSG00000279799, ENSG00000279865, ENSG00000279879, ENSG00000279901, ENSG00000279909, ENSG00000279939, ENSG00000279971, ENSG00000279983, ENSG00000279988, ENSG00000280003, ENSG00000280032, ENSG00000280129, ENSG00000280138, ENSG00000280151, ENSG00000280161, ENSG00000280177, ENSG00000280186, ENSG00000280187, ENSG00000280232, ENSG00000280277,
ENSG00000280311, ENSG00000280331, ENSG00000280365, ENSG00000280426, ENSG00000280440, ENSG00000280485, ENSG00000280571, ENSG00000280671, ENSG00000280734, ENSG00000280904, ENSG00000280987, ENSG00000281039, ENSG00000281311, ENSG00000281501, ENSG00000281676, ENSG00000281808, ENSG00000282278, ENSG00000282527, ENSG00000282682, ENSG00000282827, ENSG00000282996, ENSG00000283000, ENSG00000283138, ENSG00000283156, ENSG00000283201,
ENSG00000283208, ENSG00000283234, ENSG00000283352, ENSG00000283355, ENSG00000283485, ENSG00000283515, ENSG00000283549, ENSG00000283563, ENTPD1-AS1, ENTPD3-AS1, ENTPD5, ENTPD6, ENTR1, ENTREP1, ENTREP2, ENTREP3, EOGT, EOLA1, EOLA1-DT, EP300, EP400P1, EPB41L2, EPB41L4A, EPB41L4B, EPB41L5,
EPC1, EPC1-AS1, EPC2, EPCAM, EPCIP-AS1, EPDR1, EPHA1, EPHA5, EPHA5-AS1, EPHB1, EPHB4, EPHB6, EPHX2, EPIC1, EPM2AIP1, EPN1, EPN2, EPN3, EPOR, EPRS1, EPS15-AS1, EPS8, EPS8L2, ERAL1, ERAP1,
ERAP2, ERBB2, ERBB3, ERBIN, ERC1, ERCC1, ERCC3, ERCC4, ERCC5, ERCC6, ERCC6L2, ERCC6L2-AS1, ERCC8, ERG, ERG28, ERGIC1, ERGIC2, ERH, ERI2, ERICH5, ERICH6, ERICH6-AS1, ERLEC1, ERLIN1, ERLIN2,
ERMARD, ERMP1, ERP27, ERP29, ERP44, ERRFI1, ERV3-1, ESCO1, ESD, ESF1, ESPL1, ESR1, ESR2, ESRP1, ESRP2, ESRRA, ESS2, ESYT1, ESYT2, ETAA1, ETF1, ETFA, ETFBKMT, ETFDH, ETHE1,
ETNK1, ETNK1-DT, ETS1, ETS2, ETV2, ETV6, EVA1C, EVC, EVC2, EVI5, EVPL, EWSR1, EWSR1P1, EXD1, EXD2, EXD3, EXO1, EXO5, EXOC1, EXOC3, EXOC4, EXOC5, EXOC6, EXOC6B, EXOC7,
EXOG, EXOSC1, EXOSC10, EXOSC2, EXOSC3, EXOSC4, EXOSC5, EXOSC6, EXOSC7, EXOSC8, EXOSC8P1, EXOSC9, EXPH5, EXT1, EXT2, EXTL2, EXTL3, EXTL3-AS1, EYA1, EYA2, EYA3, EZR, EZR-AS1, F11-AS1, F11R,
F12, F2, F8, FAABTP, FAAH2, FAAP24, FABP5P3, FADS1, FADS2, FAF1, FAHD2A, FAIM, FAM107A, FAM107B, FAM110A, FAM110B, FAM111A, FAM111A-DT, FAM114A2, FAM117A, FAM120A, FAM120AOS, FAM120B, FAM124A, FAM133B,
FAM133GP, FAM135A, FAM13A, FAM13C, FAM149A, FAM149B1, FAM151B-DT, FAM161A, FAM161B, FAM162A, FAM168A, FAM169BP, FAM174B, FAM185A, FAM187A, FAM193B, FAM204A, FAM20B, FAM216A, FAM218A, FAM219A, FAM219B, FAM220A, FAM222A-AS1, FAM222B,
FAM227B, FAM228A, FAM228B, FAM229B, FAM234A, FAM32A, FAM3A, FAM3B, FAM3D, FAM43A, FAM47E, FAM47E-STBD1, FAM53B, FAM76A, FAM76B, FAM81A, FAM81B, FAM89B, FAN1, FANCD2, FANCG, FANCI, FANCL, FANCM, FARP1,
FARP2, FARS2-AS1, FARSA, FAS, FASN, FASTKD1, FASTKD2, FASTKD3, FASTKD4, FASTKD5, FAT1, FAT3, FAU, FAUP4, FBF1, FBL, FBXL12, FBXL13, FBXL14, FBXL15, FBXL17, FBXL18, FBXL20, FBXL3, FBXL5,
FBXL9P, FBXO10, FBXO11, FBXO16, FBXO21, FBXO22, FBXO24, FBXO27, FBXO28, FBXO3, FBXO33, FBXO34, FBXO36, FBXO38, FBXO4, FBXO45, FBXO46, FBXO5, FBXO8, FBXW11, FBXW2, FBXW7, FBXW8, FBXW9, FCF1,
FCHSD2, FDFT1, FDX1, FDXACB1, FDXR, FECH, FEM1B, FERMT2, FERMT3, FERRY3, FEZF1, FEZF1-AS1, FFAR2, FFAR3, FGD4, FGD5-AS1, FGD6, FGFR1, FGFR1OP2, FGL2, FHDC1, FHIP1A, FHIP1A-DT, FHL1P1, FIGNL1,
FIP1L1, FIRRE, FIRRM, FIS1, FITM2, FIZ1, FJX1, FKBP14, FKBP15, FKBP1A, FKBP2, FKBP3, FKBP4, FKBP7, FKBP9, FKTN, FKTN-AS1, FLAD1, FLCN, FLJ38576, FLJ42393, FLOT2, FLT3, FLT3LG, FLT4,
FLVCR1, FLVCR1-DT, FMC1, FMC1-LUC7L2, FMN1, FMNL1-AS1, FMO4, FMO5, FNBP1, FNBP1L, FNBP4, FNDC3A, FNDC3B, FNIP2, FNTA, FNTB, FO393415.3, FO704657.1, FOCAD, FOCAD-AS1, FOLH1, FOSL2, FOXB2, FOXD1, FOXJ3,
FOXK2, FOXM1, FOXN2, FOXN3, FOXN3-AS1, FOXP1, FOXP4, FOXP4-AS1, FOXRED1, FOXRED2, FPGT, FPGT-TNNI3K, FPR1, FRA10AC1, FRAS1, FRAT1, FRAT2, FREM1, FRG1, FRG1-DT, FRG1BP, FRG1HP, FRK, FRMD4B, FRMD6,
FRMD8, FRMPD2, FRRS1, FRS2, FRS3, FRY, FRYL, FSAF1, FSBP, FSD1L, FSIP1, FTL, FTO, FTSJ3, FTX, FUBP1, FUBP3, FUNDC2, FURIN, FUS, FUT4, FUZ, FXN, FXR1, FXYD3,
FXYD6-AS1, FYCO1, FYN, FYRD1, FYTTD1, FZD1, FZD6, FZD8, FZD9, G2E3, G3BP1, G3BP2, G6PC3, G6PD, GAA, GAB1, GABARAPL1, GABBR1, GABBR2, GABPA, GABPB1, GABPB2, GABRB3, GABRR2, GADD45A,
GADD45B, GADD45GIP1, GADL1, GAK, GALE, GALK2, GALNT11, GALNT12, GALNT18, GALNT18-AS1, GALNT3, GALNT4, GALNT7, GALT, GAN, GANAB, GANC, GAPDH, GAPVD1, GAR1, GAR1-DT, GARIN5A, GARNL3, GARRE1, GARS1,
GART, GAS1RR, GAS2, GAS2L3, GAS5, GASK1A, GASK1B, GASK1B-AS1, GATA6, GATA6-AS1, GATAD1, GATAD2A, GATC, GATM, GBA1, GBF1, GCA, GCAT, GCAWKR, GCC1, GCFC2, GCH1, GCHFR, GCLC, GCLM,
GCN1, GCNT1, GDA, GDAP1, GDF5, GDF9, GDI2, GDPD5, GEMIN5, GEMIN6, GEMIN8, GEN1, GFM1, GFM2, GFOD2, GFRA3, GFUS, GGA1, GGA3, GGCTP1, GGCX, GGNBP2, GGPS1, GGT1, GGT7,
GHDC, GHITM, GHR, GHRHR, GID4, GID8, GIGYF2, GIHCG, GIMAP2, GIN1, GINM1, GINS1, GINS3, GINS4, GIPC2, GIT2, GJB1, GK5, GLB1, GLB1L2, GLB1L3, GLCCI1, GLCE, GLE1, GLI1,
GLI3, GLIPR1L2, GLMN, GLMP, GLO1, GLOD4, GLP2R, GLRX, GLRX5, GLS, GLS2, GLT8D1, GLT8D2, GLTC1, GLUD1, GLUD1P2, GLUD1P3, GLULP1, GLYCTK, GMEB1, GMFB, GMNC, GMPR2, GNA13, GNA14,
GNAI1, GNAI2, GNAI3, GNAL, GNAS, GNB1L, GNB2, GNB4, GNE, GNG12-AS1, GNG2, GNL1, GNL2, GNL3, GNL3L, GNMT, GNPAT, GNPDA2, GNPNAT1, GNPTAB, GNS, GOLGA1, GOLGA2P5, GOLGA3, GOLGA4,
GOLGA5, GOLGA7B, GOLGA8A, GOLGA8B, GOLGB1, GOLIM4, GOLM1, GOLPH3, GOLPH3L, GOLT1B, GON4L, GON7, GOPC, GORASP1, GORASP2, GOSR1, GOSR2, GOT1, GOT1-DT, GOT2, GPALPP1, GPAM, GPANK1, GPAT4, GPATCH11,
GPATCH3, GPATCH4, GPATCH8, GPBP1, GPBP1L1, GPCPD1, GPI, GPLD1, GPM6A, GPN1, GPN2, GPN3, GPNMB, GPR107, GPR108, GPR137, GPR137C, GPR149, GPR157, GPR158, GPR160, GPR162, GPR179, GPR199P, GPR37,
GPRC5C, GPRC5D-AS1, GPRIN2, GPSM3, GPX1, GPX3, GPX5, GRAMD1A, GRAMD1B, GRAMD1C, GRAMD2B, GRAP2, GRB2, GRB7, GREB1, GRHL2, GRHL2-DT, GRHL3, GRHPR, GRIA2, GRIFIN, GRIN3A, GRK2, GRK4, GRK6,
GRPEL1, GRPEL2, GRSF1, GRWD1, GSAP, GSKIP, GSS, GSTCD, GSTK1, GSTO1, GSTO2, GSTP1, GTF2A1, GTF2A2, GTF2B, GTF2E1, GTF2F1, GTF2F2, GTF2H1, GTF2H2C, GTF2H3, GTF2H4, GTF2I, GTF2IP12, GTF2IRD1P1,
GTF3A, GTF3C2, GTF3C2-AS2, GTF3C3, GTF3C4, GTF3C5, GTF3C6, GTPBP1, GTPBP3, GTPBP4, GTPBP8, GUCD1, GUCY1A1, GUCY1B1, GUF1, GULP1, GUSB, GUSBP1, GUSBP11, GUSBP5, GVQW3, GXYLT1, GYG1, GYS1, GZF1,
H1-2, H1-3, H1-4, H2AC10P, H2AC11, H2AC12, H2AC13, H2AC15, H2AC16, H2AC17, H2AC21, H2AC4, H2AC6, H2AC8, H2AX, H2AZ1, H2AZ2, H2AZ2-DT, H2BC10, H2BC11, H2BC12, H2BC13, H2BC15, H2BC16P, H2BC17,
H2BC26, H2BC4, H2BC5, H2BC6, H2BC8, H2BC9, H3-3B, H3C1, H3C11, H3C12, H3C6, H4C11, H4C13, H4C16, H4C2, H4C4, H4C5, H4C8, HABP2, HACD1, HACD3, HACE1, HACL1, HADH, HADHA,
HADHB, HAGH, HAL, HAO1, HAR1B, HARS1, HARS2, HASPIN, HAUS2, HAUS3, HAUS4, HAUS5, HAUS5-DT, HAUS6, HAUS8, HAVCR2, HAX1, HBEGF, HBS1L, HCFC2, HCG15, HCG20, HCG25, HCG27, HCG9,
HCP5, HDAC11, HDAC11-AS1, HDAC2, HDAC4, HDAC4-AS1, HDAC5, HDDC2, HDGF, HDHD2, HDHD5, HDHD5-AS1, HDLBP, HEATR1, HEATR5A, HEATR5A-DT, HEATR5B, HEATR6, HEBP2, HECTD1, HECTD2, HECTD3, HECTD4, HECW2-AS1, HEG1,
HEIH, HELB, HELLS, HELQ, HEMK1, HEPACAM2, HERC1, HERC3, HERC4, HERC5, HERC6, HERPUD1, HERPUD2, HERPUD2-AS1, HES1, HESX1, HEXA, HEXA-AS1, HEXB, HEXD, HEXIM1, HEXIM2, HEY1, HGD, HGS,
HGSNAT, HHAT, HIBADH, HIBCH, HIF1A, HIF1AN, HIGD1A, HIGD1AP13, HIGD2A, HIGD2B, HIKESHI, HILPDA, HILPDA-AS1, HINFP, HINT1, HINT3, HIP1, HIP1R, HIPK1, HIPK1-AS1, HIPK3, HIRA, HISLA, HIST1H3B, HIVEP3,
HJURP, HK1, HK2, HLA-DRB6, HLCS, HLCS-AS1, HLTF-AS1, HM13, HMBOX1, HMBS, HMG20A, HMGB1, HMGB2, HMGB3P22, HMGCL, HMGCR, HMGCS1, HMGCS2, HMGN1, HMGN3, HMGN3-AS1, HMGN4, HMGXB3, HMGXB4, HMMR,
HMOX2, HNF1A, HNF1A-AS1, HNF4G, HNMT, HNRNPA1, HNRNPA2B1, HNRNPAB, HNRNPC, HNRNPD, HNRNPDL, HNRNPF, HNRNPH1, HNRNPH3, HNRNPK, HNRNPL, HNRNPLL, HNRNPR, HNRNPU, HNRNPUL1, HNRNPUL2, HNRNPUL2-BSCL2, HOMER1, HOMER2, HOMEZ,
HOOK1, HOOK2, HOPX, HOXA-AS3, HOXA10, HOXA10-HOXA9, HOXA11, HOXA11-AS, HOXA13, HOXA7, HOXA9, HOXB3, HOXB6, HOXC-AS1, HOXC4, HPGD, HPN, HPS3, HPS4, HPS5, HPS6, HRAS, HRCT1, HRH1, HROB,
HS2ST1, HS3ST1, hsa-mir-423, HSBP1, HSD17B11, HSD17B12, HSD17B14, HSD17B4, HSD17B6, HSF1, HSF2BP, HSH2D, HSP90AA1, HSP90AB1, HSP90B1, HSPA13, HSPA1A, HSPA1B, HSPA2, HSPA2-AS1, HSPA4, HSPA4L, HSPA5-DT, HSPA9, HSPB1,
HSPB6, HSPBP1, HSPD1, HSPG2, HTD2, HTR7P1, HTRA2, HTRA4, HUS1, HUWE1, HVCN1, HYAL3, HYAL4, HYCC1, HYCC2, HYKK, HYOU1, IARS1, ICA1L, ICAM1, ICE1, ICE2, ID1, ID2, ID2-AS1,
ID4, IDE, IDH1, IDH3A, IDH3B, IDH3G, IER2, IER3IP1, IER5, IFI27L1, IFI44, IFI6, IFIH1, IFIT1, IFIT2, IFIT3, IFIT5, IFRD1, IFRD2, IFT122, IFT172, IFT20, IFT22, IFT38, IFT43,
IFT46, IFT56, IFT57, IFT70A, IFT70B, IFT74, IFT74-AS1, IFT80, IFT81, IFTAP, IGF1R, IGFL4, IGHMBP2, IGHV3-54, IGLVV-58, IGSF23, IGSF9, IGSF9B, IK, IKBIP, IKBKB, IKBKE, IKBKG, IKZF2, IKZF4,
IKZF5, IL10RB, IL11RA, IL15RA, IL17RA, IL17RC, IL1RAP, IL1RN, IL20RA, IL23A, IL33, IL40, IL5, IL5RA, IL7, ILF2, ILF3, ILF3-DT, ILK, ILKAP, ILRUN, ILRUN-AS1, IMMP1L, IMMP2L, IMP3,
IMP4, IMPA1, IMPDH1, IMPDH2, INAFM1, ING1, ING2, ING2-DT, ING3, ING4, INIP, INKA1, INKA2, INO80, INO80B, INO80B-WBP1, INO80C, INPP1, INPP4B, INPP5K, INPPL1, INSL6, INSYN2B, INTS1, INTS12,
INTS13, INTS14, INTS15, INTS2, INTS5, INTS6, INTS6-AS1, INTS7, INTS8, INTS9, INTU, INVS, IP6K1, IP6K2, IPO11, IPO13, IPO4, IPO5, IPO7, IPO9-AS1, IPPK, IQANK1, IQCB1, IQCE, IQCH
